Organism: Xenopus laevis
Source: Alliance of Genome Resources disease annotations
Evidence codes: IEA electronic annotation

Associated genes (4):
- gli1.L (GLI family zinc finger 1 L homeolog): marker via orthology, IEA based on GLI1 (Hsa)
- smo.S (smoothened, frizzled class receptor S homeolog): marker via orthology, IEA based on SMO (Hsa)
- gli1.S (GLI family zinc finger 1 S homeolog): marker via orthology, IEA based on GLI1 (Hsa)
- smo.L (smoothened, frizzled class receptor L homeolog): marker via orthology, IEA based on SMO (Hsa)

Disease: gastric papillary adenocarcinoma
A papillary adenocarcinoma that is located in the stomach.
Identifier: DOID:5593
Synonyms: papillary adenocarcinoma of stomach
Parent terms: is a papillary adenocarcinoma; is a gastric adenocarcinoma
